Cancer Cell Breast Human
Homo sapiens, Enrichr library CellMarker 2024

Set type: marker genes of a cell type
Resource: http://bio-bigdata.hrbmu.edu.cn/CellMarker/

Genes (69):
- CHST15 (carbohydrate sulfotransferase 15)
- GNA13 (G protein subunit alpha 13)
- BRCA1 (BRCA1 DNA repair associated)
- KRT18 (keratin 18)
- ITK (IL2 inducible T cell kinase)
- KRT19 (keratin 19)
- KRT8 (keratin 8)
- SEMA6A (semaphorin 6A)
- STOM (stomatin)
- CDH1 (cadherin 1)
- EPCAM (epithelial cell adhesion molecule)
- DOCK9 (dedicator of cytokinesis 9)
- ERBB2 (erb-b2 receptor tyrosine kinase 2)
- NKX2-1 (NK2 homeobox 1)
- CYP3A7 (cytochrome P450 family 3 subfamily A member 7)
- PIP (prolactin induced protein)
- PRDM1 (PR/SET domain 1)
- ISG15 (ISG15 ubiquitin like modifier)
- CYP3A5 (cytochrome P450 family 3 subfamily A member 5)
- CRYBB2 (crystallin beta B2)
- RIC8A (RIC8 guanine nucleotide exchange factor A)
- RSPO3 (R-spondin 3)
- NOTCH1 (notch receptor 1)
- AKR1A1 (aldo-keto reductase family 1 member A1)
- EDNRA (endothelin receptor type A)
- STAT1 (signal transducer and activator of transcription 1)
- CD36 (CD36 molecule (CD36 blood group))
- IRF9 (interferon regulatory factor 9)
- CAMK1D (calcium/calmodulin dependent protein kinase ID)
- PDCD1 (programmed cell death 1)
- B3GNT2 (UDP-GlcNAc:betaGal beta-1,3-N-acetylglucosaminyltransferase 2)
- SELP (selectin P)
- BCAT2 (branched chain amino acid transaminase 2)
- CYP3A4 (cytochrome P450 family 3 subfamily A member 4)
- STAT2 (signal transducer and activator of transcription 2)
- CPNE1 (copine 1)
- KIN (Kin17 DNA and RNA binding protein)
- ALPI (alkaline phosphatase, intestinal)
- TMPRSS11D (transmembrane serine protease 11D)
- GOLM1 (golgi membrane protein 1)
- VCAM1 (vascular cell adhesion molecule 1)
- TRPS1 (transcriptional repressor GATA binding 1)
- BRCA2 (BRCA2 DNA repair associated)
- ISLR2 (immunoglobulin superfamily containing leucine rich repeat 2)
- KRT7 (keratin 7)
- SELE (selectin E)
- JAG1 (jagged canonical Notch ligand 1)
- PSD (pleckstrin and Sec7 domain containing)
- TLL1 (tolloid like 1)
- KLRF1 (killer cell lectin like receptor F1)
- CDH5 (cadherin 5)
- SULF2 (sulfatase 2)
- OAS1 (2'-5'-oligoadenylate synthetase 1)
- CTNNA1 (catenin alpha 1)
- ARHGAP21 (Rho GTPase activating protein 21)
- THSD1 (thrombospondin type 1 domain containing 1)
- RNMT (RNA guanine-7 methyltransferase)
- TPST2 (tyrosylprotein sulfotransferase 2)
- GATA3 (GATA binding protein 3)
- C1GALT1C1 (C1GALT1 specific chaperone 1)
- IL3RA (interleukin 3 receptor subunit alpha)
- TNS2 (tensin 2)
- FAM177A1 (family with sequence similarity 177 member A1)
- JAK1 (Janus kinase 1)
- EREG (epiregulin)
- VIM (vimentin)
- MKI67 (marker of proliferation Ki-67)
- ENG (endoglin)
- ESR1 (estrogen receptor 1)
